# ICD10:I060

Organism: Homo sapiens
Source: DISEASES (Jensen lab), knowledge channel; confidence from 1 to 5

Genes annotated directly (1):
- ELN (elastin): confidence 5, MedlinePlus
